Organism: Homo sapiens
Source: miEAA, NPInter mature

microRNAs (20):
hsa-miR-1294, hsa-miR-432-3p, hsa-miR-362-3p, hsa-miR-9-3p, hsa-miR-377-3p, hsa-miR-1270, hsa-miR-500b-5p, hsa-miR-23b-3p, hsa-miR-330-3p, hsa-miR-149-3p, hsa-miR-620, hsa-miR-23a-3p, hsa-miR-143-3p, hsa-miR-635, hsa-miR-124-3p, hsa-miR-4270, hsa-miR-556-3p, hsa-miR-1225-3p, hsa-miR-130a-3p, hsa-miR-3138

microRNA set: TGM2
